# Y-linked inheritance

Organism: Homo sapiens
Source: Human Phenotype Ontology gene annotations

A mode of inheritance that is observed for traits related to a gene encoded on the Y chromosome.

Genes with this phenotype in their diseases (18):
- BPY2 (basic charge Y-linked 2): Y-linked spermatogenic failure 2 (OMIM:415000)
- CDY1 (chromodomain Y-linked 1): Y-linked spermatogenic failure 2 (OMIM:415000)
- CDY2A (chromodomain Y-linked 2A): Y-linked spermatogenic failure 2 (OMIM:415000)
- DAZ1 (deleted in azoospermia 1): Y-linked spermatogenic failure 2 (OMIM:415000)
- DAZ2 (deleted in azoospermia 2): Y-linked spermatogenic failure 2 (OMIM:415000)
- DAZ3 (deleted in azoospermia 3): Y-linked spermatogenic failure 2 (OMIM:415000)
- DDX3Y (DEAD-box helicase 3 Y-linked): Y-linked spermatogenic failure 2 (OMIM:415000)
- HSFY1 (heat shock transcription factor Y-linked 1): Y-linked spermatogenic failure 2 (OMIM:415000)
- KDM5D (lysine demethylase 5D): Y-linked spermatogenic failure 2 (OMIM:415000)
- PRY (PTPN13 like Y-linked): Y-linked spermatogenic failure 2 (OMIM:415000)
- PRY2 (PTPN13 like Y-linked 2): Y-linked spermatogenic failure 2 (OMIM:415000)
- RBMY1A1 (RNA binding motif protein Y-linked family 1 member A1): Y-linked spermatogenic failure 2 (OMIM:415000)
- RPS4Y2 (ribosomal protein S4 Y-linked 2): Y-linked spermatogenic failure 2 (OMIM:415000)
- SRY (sex determining region Y): 46,XY sex reversal 1 (OMIM:400044)
- TBL1Y (transducin beta like 1 Y-linked): Y-linked deafness 2 (OMIM:400047)
- USP9Y (ubiquitin specific peptidase 9 Y-linked): Y-linked spermatogenic failure 2 (OMIM:415000)
- VCY (variable charge Y-linked): Y-linked spermatogenic failure 2 (OMIM:415000)
- XKRY (XK related, Y-linked (pseudogene)): Y-linked spermatogenic failure 2 (OMIM:415000)

Identifier: HP:0001450
Synonyms: monoallelic_Y_hemizygous; Y-linked
Parent terms: is a Mendelian inheritance
